# HP_HYPOPLASTIC_FIFTH_TOENAIL

Organism: Homo sapiens
Source: MSigDB 2026.2.Hs, Human Phenotype Ontology

Hypoplastic fifth toenail. Underdeveloped nails of the fifth toes. [https://orcid.org/0000-0002-0736-9199]

Members (18):
- ARID1A (AT-rich interaction domain 1A)
- ARID1B (AT-rich interaction domain 1B)
- ARID2 (AT-rich interaction domain 2)
- DOT1L (DOT1 like histone lysine methyltransferase)
- DPF2 (double PHD fingers 2)
- HOXA13 (homeobox A13)
- KRT5 (keratin 5)
- MED16 (mediator complex subunit 16)
- MSX1 (msh homeobox 1)
- PPP2R5D (protein phosphatase 2 regulatory subunit B'delta)
- SET (SET nuclear proto-oncogene)
- SMARCA4 (SWI/SNF related BAF chromatin remodeling complex subunit ATPase 4)
- SMARCB1 (SWI/SNF related BAF chromatin remodeling complex subunit B1)
- SMARCC2 (SWI/SNF related BAF chromatin remodeling complex subunit C2)
- SMARCD1 (SWI/SNF related BAF chromatin remodeling complex subunit D1)
- SMARCE1 (SWI/SNF related BAF chromatin remodeling complex subunit E1)
- SOX11 (SRY-box transcription factor 11)
- SOX4 (SRY-box transcription factor 4)

Exact source: HP:0011937
